Organism: Homo sapiens
Source: Harmonizome dataset PFOCR Pathway Figure Associations 2024
Set type: pathway
Association: protein-pathway associations extracted from figures in published literature
Measurement: association by literature curation

Genes (8):
APC, AXIN2, CTNNB1, DKK1, RAC1, RHOA, ROR2, SFRP1

Gene set: PMC10878139__F4
Cross-talk between glucocorticoid receptor and Wnt signaling pathways (Pathway Figure Optical Character Recognition, )
Study: PMC10878139
Link: https://pfocr.wikipathways.org/figures/PMC10878139__F4.html
